calcium ion regulated lysosome exocytosis
Bos taurus, Gene Ontology annotations

The process of secretion by a cell that results in the release of intracellular molecules contained within a lysosome by fusion of the vesicle with the plasma membrane of a cell, induced by a rise in cytosolic calcium-ion levels.

Identifier: GO:1990927
Parent terms: is a calcium-ion regulated exocytosis
Aspect: biological process
Evidence codes: IEA electronic annotation; ISS sequence or structural similarity

Genes annotated directly (2):
- ARL8B (ADP ribosylation factor like GTPase 8B): involved in, IEA; ISS
- SYT7 (synaptotagmin 7): involved in, IEA
